Gene set: mir760
Organism: Homo sapiens
Source: Harmonizome dataset GeneRIF Biological Term Annotations
Set type: biological term
Association: gene-biological term associations from literature-supported statements describing functions of genes
Measurement: association by literature curation
microRNA 760. microRNAs (miRNAs) are short (20-24 nt) non-coding RNAs that are involved in post-transcriptional regulation of gene expression in multicellular organisms by affecting both the stability and translation of mRNAs. miRNAs are transcribed by RNA polymerase II as part of capped and polyadenylated primary transcripts (pri-miRNAs) that can be either protein-coding or non-coding. The primary transcript is cleaved by the Drosha ribonuclease III enzyme to produce an approximately 70-nt stem-loop precursor miRNA (pre-miRNA), which is further cleaved by the cytoplasmic Dicer ribonuclease to generate the mature miRNA and antisense miRNA star (miRNA*) products. The mature miRNA is incorporated into a RNA-induced silencing complex (RISC), which recognizes target mRNAs through imperfect base pairing with the miRNA and most commonly results in translational inhibition or destabilization of the target mRNA. The RefSeq represents the predicted microRNA stem-loop. [provided by RefSeq, Sep 2009] (NCBI Entrez Gene Database, 100126348)

Genes (3):
MIR760 CSNK2A1 MIR601
